# retrograde axonal transport (GO:0008090)

Organism: Homo sapiens
Source: miEAA, GO Annotations indirect mature

microRNAs (145):
- hsa-let-7b-5p
- hsa-miR-100-5p
- hsa-miR-101-3p
- hsa-miR-103a-3p
- hsa-miR-105-5p
- hsa-miR-106b-5p
- hsa-miR-107
- hsa-miR-10a-5p
- hsa-miR-10b-5p
- hsa-miR-122-5p
- hsa-miR-1249-5p
- hsa-miR-1250-3p
- hsa-miR-127-5p
- hsa-miR-1301-3p
- hsa-miR-136-5p
- hsa-miR-140-5p
- hsa-miR-1468-3p
- hsa-miR-148b-3p
- hsa-miR-149-3p
- hsa-miR-149-5p
- hsa-miR-1537-5p
- hsa-miR-15a-5p
- hsa-miR-15b-5p
- hsa-miR-16-5p
- hsa-miR-17-5p
- hsa-miR-183-5p
- hsa-miR-18a-5p
- hsa-miR-1909-5p
- hsa-miR-192-3p
- hsa-miR-192-5p
- hsa-miR-195-5p
- hsa-miR-197-3p
- hsa-miR-203b-5p
- hsa-miR-206
- hsa-miR-20a-5p
- hsa-miR-20b-5p
- hsa-miR-2115-3p
- hsa-miR-215-5p
- hsa-miR-218-5p
- hsa-miR-221-3p
- hsa-miR-26a-5p
- hsa-miR-298
- hsa-miR-3119
- hsa-miR-3130-3p
- hsa-miR-3150b-3p
- hsa-miR-3156-3p
- hsa-miR-32-5p
- hsa-miR-335-5p
- hsa-miR-339-5p
- hsa-miR-361-5p
- hsa-miR-3671
- hsa-miR-370-3p
- hsa-miR-374a-3p
- hsa-miR-375-3p
- hsa-miR-377-3p
- hsa-miR-378a-3p
- hsa-miR-381-5p
- hsa-miR-382-5p
- hsa-miR-409-5p
- hsa-miR-4301
- hsa-miR-432-5p
- hsa-miR-4433b-3p
- hsa-miR-4434
- hsa-miR-4460
- hsa-miR-4475
- hsa-miR-450a-5p
- hsa-miR-4510
- hsa-miR-4516
- hsa-miR-455-3p
- hsa-miR-4662a-5p
- hsa-miR-4718
- hsa-miR-4728-5p
- hsa-miR-4742-3p
- hsa-miR-4784
- hsa-miR-483-3p
- hsa-miR-484
- hsa-miR-485-3p
- hsa-miR-485-5p
- hsa-miR-4999-5p
- hsa-miR-500a-3p
- hsa-miR-504-3p
- hsa-miR-5047
- hsa-miR-5197-3p
- hsa-miR-519d-3p
- hsa-miR-532-3p
- hsa-miR-539-3p
- hsa-miR-544a
- hsa-miR-545-3p
- hsa-miR-548a-3p
- hsa-miR-548ac
- hsa-miR-548ae-3p
- hsa-miR-548ah-3p
- hsa-miR-548aj-3p
- hsa-miR-548am-3p
- hsa-miR-548aq-3p
- hsa-miR-548ar-3p
- hsa-miR-548az-3p
- hsa-miR-548bb-3p
- hsa-miR-548d-3p
- hsa-miR-548e-3p
- hsa-miR-548e-5p
- hsa-miR-548f-3p
- hsa-miR-548h-3p
- hsa-miR-548j-3p
- hsa-miR-548p
- hsa-miR-548x-3p
- hsa-miR-548z
- hsa-miR-553
- hsa-miR-5582-3p
- hsa-miR-5703
- hsa-miR-607
- hsa-miR-6127
- hsa-miR-6129
- hsa-miR-6130
- hsa-miR-6133
- hsa-miR-615-3p
- hsa-miR-616-3p
- hsa-miR-630
- hsa-miR-6718-5p
- hsa-miR-6731-5p
- hsa-miR-6732-3p
- hsa-miR-6760-5p
- hsa-miR-6770-5p
- hsa-miR-6771-3p
- hsa-miR-6785-5p
- hsa-miR-6797-5p
- hsa-miR-6804-3p
- hsa-miR-6835-3p
- hsa-miR-6873-5p
- hsa-miR-6878-5p
- hsa-miR-6882-3p
- hsa-miR-6883-5p
- hsa-miR-6892-5p
- hsa-miR-6893-3p
- hsa-miR-7-5p
- hsa-miR-7156-3p
- hsa-miR-7853-5p
- hsa-miR-8063
- hsa-miR-8085
- hsa-miR-885-5p
- hsa-miR-92a-3p
- hsa-miR-92b-3p
- hsa-miR-93-5p
- hsa-miR-9500
- hsa-miR-96-5p
